Disease: amyotrophic lateral sclerosis
Species: Mus musculus
Database: Alliance of Genome Resources disease annotations
Description: A motor neuron disease that is characterized by muscle spasticity, rapidly progressive weakness due to muscle atrophy, difficulty in speaking, swallowing, and breathing.
Identifier: DOID:332
Synonyms: ALS; AMYOTROPHIC LATERAL SCLEROSIS, TYPICAL; bulbar motor neuron disease; Charcot disease; Gehrig's disease; Gehrig disease
Parent terms: is a spinal cord disease; is a MOTOR NEURON ATROPHY; is a TDP-43 Proteinopathies
Child terms with annotated genes: amyotrophic lateral sclerosis type 8 (2); amyotrophic lateral sclerosis type 1 (8); amyotrophic lateral sclerosis type 6 (5); amyotrophic lateral sclerosis type 9 (7); amyotrophic lateral sclerosis type 10 (3); amyotrophic lateral sclerosis type 11 (1); amyotrophic lateral sclerosis type 12 (1); amyotrophic lateral sclerosis type 13 (2); amyotrophic lateral sclerosis type 15 (6); amyotrophic lateral sclerosis type 16 (1); amyotrophic lateral sclerosis type 18 (2); amyotrophic lateral sclerosis type 19 (1); amyotrophic lateral sclerosis type 20 (4); amyotrophic lateral sclerosis type 21 (1); amyotrophic lateral sclerosis type 22 (8); amyotrophic lateral sclerosis type 23 (2); sporadic amyotrophic lateral sclerosis (1); amyotrophic lateral sclerosis type 24 (3); amyotrophic lateral sclerosis type 25 (1); amyotrophic lateral sclerosis type 26 (1); amyotrophic lateral sclerosis type 28 (1); amyotrophic lateral sclerosis-parkinsonism/dementia complex 1 (1); Juvenile Amyotrophic Lateral Sclerosis (5); Frontotemporal Dementia and/or Amyotrophic Lateral Sclerosis (8)
Evidence codes: IEA electronic annotation; TAS traceable author statement

Associated genes (116):
- Ccr2 (C-C motif chemokine receptor 2): marker via orthology, IEA based on CCR2 (Hsa)
- Mmp1b (matrix metallopeptidase 1b (interstitial collagenase)): marker via orthology, IEA based on MMP1 (Hsa)
- Pon3 (paraoxonase 3): implicated via orthology, IEA based on PON3 (Hsa)
- Ang (angiogenin, ribonuclease, RNase A family, 5): implicated via orthology, IEA based on ANG (Hsa)
- Taf15 (TATA-box binding protein associated factor 15): implicated via orthology, IEA based on TAF15 (Hsa), caz (Dme)
- Eif2ak2 (eukaryotic translation initiation factor 2-alpha kinase 2): marker via orthology, IEA based on EIF2AK2 (Hsa)
- Lcn2 (lipocalin 2): marker via orthology, IEA based on Lcn2 (Rno)
- Ppargc1a (peroxisome proliferative activated receptor, gamma, coactivator 1 alpha): marker via orthology, IEA based on PPARGC1A (Hsa)
- Itpr2 (inositol 1,4,5-triphosphate receptor 2): implicated via orthology, IEA based on ITPR2 (Hsa)
- Jag1 (jagged 1): implicated via orthology, IEA based on Ser (Dme)
- Dpp6 (dipeptidylpeptidase 6): implicated via orthology, IEA based on DPP6 (Hsa)
- C5ar1 (complement component 5a receptor 1): implicated via orthology, IEA based on C5ar1 (Rno)
- Nrg1 (neuregulin 1): implicated via orthology, IEA based on NRG1 (Hsa)
- Adarb1 (adenosine deaminase, RNA-specific, B1): implicated, TAS (Adarb1<tm1.1Skwa>) PMID:20826656 | marker via orthology, IEA based on ADARB1 (Hsa)
- Ss18l1 (SS18, nBAF chromatin remodeling complex subunit like 1): implicated via orthology, IEA based on SS18L1 (Hsa)
- Bcl2l1 (BCL2-like 1): implicated via orthology, IEA based on Bcl2l1 (Rno)
- Tfam (transcription factor A, mitochondrial): implicated via orthology, IEA based on TFAM (Hsa)
- Apoe (apolipoprotein E): implicated via orthology, IEA based on APOE (Hsa)
- Tial1 (Tia1 cytotoxic granule-associated RNA binding protein-like 1): implicated via orthology, IEA based on PUB1 (Sce)
- Grn (granulin): implicated via orthology, IEA based on GRN (Hsa) | marker via orthology, IEA based on GRN (Hsa)
- Mt3 (metallothionein 3): marker via orthology, IEA based on MT3 (Hsa)
- Hmgb1 (high mobility group box 1): implicated via orthology, IEA based on HMGB1 (Hsa)
- Igf2r (insulin-like growth factor 2 receptor): marker via orthology, IEA based on Igf2r (Rno)
- Atxn2 (ataxin 2): implicated via orthology, IEA based on ATXN2 (Hsa)
- Optn (optineurin): implicated via orthology, IEA based on OPTN (Hsa)
- Pon2 (paraoxonase 2): implicated via orthology, IEA based on PON2 (Hsa)
- Mmp1a (matrix metallopeptidase 1a (interstitial collagenase)): marker via orthology, IEA based on MMP1 (Hsa)
- Vapa (vesicle-associated membrane protein, associated protein A): implicated via orthology, IEA based on Vap33 (Dme), vpr-1 (Cel)
- Ubqln2 (ubiquilin 2): implicated via orthology, IEA based on UBQLN2 (Hsa), Ubqn (Dme), ubql-1 (Cel)
- Nr1d2 (nuclear receptor subfamily 1, group D, member 2): implicated via orthology, IEA based on Eip75B (Dme), Eip78C (Dme)
- Hnrnpa2b1 (heterogeneous nuclear ribonucleoprotein A2/B1): implicated via orthology, IEA based on HNRNPA2B1 (Hsa)
- Txnrd1 (thioredoxin reductase 1): implicated via orthology, IEA based on TXNRD1 (Hsa)
- Vegfa (vascular endothelial growth factor A): marker via orthology, IEA based on VEGFA (Hsa)
- Gsk3b (glycogen synthase kinase 3 beta): implicated via orthology, IEA based on GSK3B (Hsa)
- Serpinf1 (serine (or cysteine) peptidase inhibitor, clade F, member 1): marker via orthology, IEA based on SERPINF1 (Hsa)
- Dll1 (delta like canonical Notch ligand 1): implicated via orthology, IEA based on Delta (Dme)
- Mthfr (methylenetetrahydrofolate reductase): implicated via orthology, IEA based on MTHFR (Hsa)
- Dctn1 (dynactin 1): implicated via orthology, IEA based on DCTN1-p150 (Dme), Dred (Dme)
- Atp13a2 (ATPase type 13A2): implicated via orthology, IEA based on YPK9 (Sce), atp13a2 (Dre)
- Zfp106 (zinc finger protein 106): implicated, TAS (Zfp106<tm1b(KOMP)Wtsi>) PMID:28072389
- Vcp (valosin containing protein): implicated via orthology, IEA based on TER94 (Dme), cdc-48.1 (Cel)
- Lrrk2 (leucine-rich repeat kinase 2): marker via orthology, IEA based on LRRK2 (Hsa)
- Ang5 (angiogenin, ribonuclease A family, member 5): implicated via orthology, IEA based on ANG (Hsa)
- Sqstm1 (sequestosome 1): implicated via orthology, IEA based on sqst-1 (Cel), sqstm1 (Dre)
- Ubqln3 (ubiquilin 3): implicated via orthology, IEA based on ubql-1 (Cel)
- Tia1 (cytotoxic granule-associated RNA binding protein 1): implicated via orthology, IEA based on PUB1 (Sce)
- Ang6 (angiogenin, ribonuclease A family, member 6): implicated via orthology, IEA based on ANG (Hsa)
- Slc1a2 (solute carrier family 1 (glial high affinity glutamate transporter), member 2): marker via orthology, IEA based on SLC1A2 (Hsa)
- Sarm1 (sterile alpha and HEAT/Armadillo motif containing 1): implicated via orthology, IEA based on tir-1 (Cel)
- Kdr (kinase insert domain protein receptor): marker via orthology, IEA based on KDR (Hsa)
- Vapb (vesicle-associated membrane protein, associated protein B and C): implicated via orthology, IEA based on VAPB (Hsa), Vap33 (Dme), vpr-1 (Cel)
- Gsk3a (glycogen synthase kinase 3 alpha): implicated via orthology, IEA based on GSK3A (Hsa)
- Sod1 (superoxide dismutase 1, soluble): marker via orthology, IEA based on SOD1 (Hsa) | implicated via orthology, IEA based on SOD1 (Hsa), SOD1 (Sce), Sod1 (Dme), sod-1 (Cel), sod1 (Dre)
- Kif5a (kinesin family member 5A): implicated via orthology, IEA based on KIF5A (Hsa)
- Ptgs2 (prostaglandin-endoperoxide synthase 2): marker via orthology, IEA based on PTGS2 (Hsa)
- Chmp2b (charged multivesicular body protein 2B): implicated via orthology, IEA based on CHMP2B (Hsa)
- Fus (fused in sarcoma): implicated via orthology, IEA based on FUS (Hsa), caz (Dme), fus (Dre)
- Ubqln4 (ubiquilin 4): implicated via orthology, IEA based on Ubqn (Dme), ubql-1 (Cel)
- Aqp4 (aquaporin 4): marker via orthology, IEA based on Aqp4 (Rno)
- Als2cl (ALS2 C-terminal like): implicated via orthology, IEA based on Als2 (Dme)
- Hdac4 (histone deacetylase 4): marker via orthology, IEA based on HDAC4 (Hsa)
- Map4 (microtubule-associated protein 4): implicated via orthology, IEA based on ptl-1 (Cel)
- Bptf (bromodomain PHD finger transcription factor): marker via orthology, IEA based on BPTF (Hsa)
- Mmp2 (matrix metallopeptidase 2): marker via orthology, IEA based on MMP2 (Hsa)
- Slc11a2 (solute carrier family 11 (proton-coupled divalent metal ion transporters), member 2): implicated via orthology, IEA based on SLC11A2 (Hsa)
- C3 (complement component 3): marker via orthology, IEA based on C3 (Rno)
- Gdnf (glial cell line derived neurotrophic factor): marker via orthology, IEA based on GDNF (Hsa)
- Ang4 (angiogenin, ribonuclease A family, member 4): implicated via orthology, IEA based on ANG (Hsa)
- Mtrex (Mtr4 exosome RNA helicase): marker via orthology, IEA based on MTREX (Hsa)
- Pfn1 (profilin 1): implicated via orthology, IEA based on PFN1 (Hsa)
- Syt13 (synaptotagmin XIII): marker via orthology, IEA based on SYT13 (Hsa)
- Atp13a4 (ATPase type 13A4): implicated via orthology, IEA based on YPK9 (Sce)
- Hnrnpa1 (heterogeneous nuclear ribonucleoprotein A1): implicated via orthology, IEA based on HNRNPA1 (Hsa)
- Igf1r (insulin-like growth factor I receptor): marker via orthology, IEA based on Igf1r (Rno)
- Unc13a (unc-13 homolog A): implicated via orthology, IEA based on UNC13A (Hsa)
- Nefm (neurofilament, medium polypeptide): implicated via orthology, IEA based on Nefm (Rno)
- Atp13a5 (ATPase type 13A5): implicated via orthology, IEA based on YPK9 (Sce)
- Chchd10 (coiled-coil-helix-coiled-coil-helix domain containing 10): implicated via orthology, IEA based on chchd10 (Dre)
- Kif1b (kinesin family member 1B): marker via orthology, IEA based on Kif1b (Rno)
- Kif20a (kinesin family member 20A): implicated via orthology, IEA based on SMY1 (Sce)
- Als2 (alsin Rho guanine nucleotide exchange factor): implicated via orthology, IEA based on Als2 (Dme); IEA based on ALS2 (Hsa)
- Rapgef2 (Rap guanine nucleotide exchange factor (GEF) 2): implicated via orthology, IEA based on RAPGEF2 (Hsa)
- Pfn4 (profilin family, member 4): implicated via orthology, IEA based on PFY1 (Sce), chic (Dme)
- Golt1a (golgi transport 1A): implicated via orthology, IEA based on CG32576 (Dme)
- Nfe2l2 (nuclear factor, erythroid derived 2, like 2): marker via orthology, IEA based on NFE2L2 (Hsa)
- Dll4 (delta like canonical Notch ligand 4): implicated via orthology, IEA based on Delta (Dme)
- Nr1d1 (nuclear receptor subfamily 1, group D, member 1): implicated via orthology, IEA based on Eip75B (Dme)
- Got1 (glutamic-oxaloacetic transaminase 1, soluble): implicated via orthology, IEA based on GOT1 (Hsa)
- Ptprz1 (protein tyrosine phosphatase receptor type Z, polypeptide 1): marker via orthology, IEA based on Ptprz1 (Rno)
- Ubqln1 (ubiquilin 1): implicated via orthology, IEA based on Ubqn (Dme), ubql-1 (Cel)
- Stmn2 (stathmin-like 2): implicated, TAS (Stmn2<em1Jmi>) PMID:35767949
- Psmc5 (protease (prosome, macropain) 26S subunit, ATPase 5): implicated via orthology, IEA based on RPT6 (Sce)
- Psmc4 (proteasome (prosome, macropain) 26S subunit, ATPase, 4): implicated, TAS PMID:23095749
- Kcnj10 (potassium inwardly-rectifying channel, subfamily J, member 10): marker via orthology, IEA based on Kcnj10 (Rno)
- Sptlc1 (serine palmitoyltransferase, long chain base subunit 1): implicated via orthology, IEA based on LCB1 (Sce)
- Nefh (neurofilament, heavy polypeptide): implicated via orthology, IEA based on NEFH (Hsa)
- Ang2 (angiogenin, ribonuclease A family, member 2): implicated via orthology, IEA based on ANG (Hsa)
- Mstn (myostatin): implicated via orthology, IEA based on Mstn (Rno)
- Ewsr1 (Ewing sarcoma breakpoint region 1): implicated via orthology, IEA based on caz (Dme)
- Tardbp (TAR DNA binding protein): marker via orthology, IEA based on TARDBP (Hsa) | implicated via orthology, IEA based on TARDBP (Hsa), TBPH (Dme), tardbpb (Dre), tdp-1 (Cel)
- Keap1 (kelch-like ECH-associated protein 1): marker via orthology, IEA based on KEAP1 (Hsa)
- Golt1b (golgi transport 1B): implicated via orthology, IEA based on CG32576 (Dme)
- Jag2 (jagged 2): implicated via orthology, IEA based on Ser (Dme)
- Pgf (placental growth factor): marker via orthology, IEA based on PGF (Hsa)
- Ccs (copper chaperone for superoxide dismutase): implicated via orthology, IEA based on CCS (Hsa), CCS1 (Sce)
- Nefl (neurofilament, light polypeptide): implicated via orthology, IEA based on NEFL (Hsa) | marker via orthology, IEA based on NEFL (Hsa)
- Itih4 (inter alpha-trypsin inhibitor, heavy chain 4): marker via orthology, IEA based on ITIH4 (Hsa); IEA based on Itih4 (Rno)
- Epg5 (ectopic P-granules 5 autophagy tethering factor): implicated, TAS (Epg5<tm1Ygz>) PMID:23479740
- Atp13a3 (ATPase type 13A3): implicated via orthology, IEA based on YPK9 (Sce)
- Epo (erythropoietin): marker via orthology, IEA based on EPO (Hsa)
- Vdr (vitamin D (1,25-dihydroxyvitamin D3) receptor): implicated via orthology, IEA based on VDR (Hsa)
- Rara (retinoic acid receptor, alpha): marker via orthology, IEA based on Rara (Rno)
- Ang3 (angiogenin, ribonuclease A family, member 3): implicated via orthology, IEA based on ANG (Hsa)
- C9orf72 (C9orf72, member of C9orf72-SMCR8 complex): implicated via orthology, IEA based on alfa-1 (Cel), zgc:100846 (Dre)
- Mmp9 (matrix metallopeptidase 9): marker via orthology, IEA based on MMP9 (Hsa)
- Aox1 (aldehyde oxidase 1): implicated via orthology, IEA based on AOX1 (Hsa)

Further genes annotated to more specific terms (37):
Anxa11, Anxa7, Atxn2l, Chchd2, Chmp2a, Erbb4, Fig4, Gsto1, Gsto2, Hnrnpab, Lrp12, Matr3, Msi1, Msi2, Nek1, Nek8, Nek9, Pcdha9, Prph, Setx, Sigmar1, Sncg, Sod2, Spg11, Tbk1,
Trpm7, Tuba1a, Tuba1b, Tuba1c, Tuba3a, Tuba3b, Tuba4a, Tuba8, Tubal3, Ubqln5, Ubqlnl, Vps54
